# DG(16:0/0:0/18:1n7)

Organism: Homo sapiens
Source: Harmonizome dataset HMDB Metabolites of Enzymes
Set type: metabolite
Association: protein-metabolite associations by manual literature curation
Measurement: association by literature curation

Genes (108):
- DEF8 (differentially expressed in FDCP 8 homolog)
- PLCB4 (phospholipase C beta 4)
- AGK (acylglycerol kinase)
- RAF1 (Raf-1 proto-oncogene, serine/threonine kinase)
- PNLIP (pancreatic lipase)
- CHPT1 (choline phosphotransferase 1)
- DGAT1 (diacylglycerol O-acyltransferase 1)
- PITPNM1 (phosphatidylinositol transfer protein membrane associated 1)
- PNPLA4 (patatin like domain 4, phospholipase and triacylglycerol lipase)
- PLCD3 (phospholipase C delta 3)
- PNPLA3 (patatin like domain 3, 1-acylglycerol-3-phosphate O-acyltransferase)
- PLPP3 (phospholipid phosphatase 3)
- DGKG (diacylglycerol kinase gamma)
- MOGAT3 (monoacylglycerol O-acyltransferase 3)
- PLCB1 (phospholipase C beta 1)
- RASGRP1 (RAS guanyl releasing protein 1)
- LIPG (lipase G, endothelial type)
- ARHGAP29 (Rho GTPase activating protein 29)
- PLPP2 (phospholipid phosphatase 2)
- AWAT1 (acyl-CoA wax alcohol acyltransferase 1)
- PLCZ1 (phospholipase C zeta 1)
- VAV3 (vav guanine nucleotide exchange factor 3)
- CDC42BPG (CDC42 binding protein kinase gamma)
- PNLIPRP3 (pancreatic lipase related protein 3)
- MOGAT2 (monoacylglycerol O-acyltransferase 2)
- DGKK (diacylglycerol kinase kappa)
- TNS2 (tensin 2)
- UNC13A (unc-13 homolog A)
- PRKCA (protein kinase C alpha)
- PLCB2 (phospholipase C beta 2)
- DGKB (diacylglycerol kinase beta)
- PNLIPRP2 (pancreatic lipase related protein 2 (gene/pseudogene))
- PRKD1 (protein kinase D1)
- SGMS2 (sphingomyelin synthase 2)
- CDS1 (CDP-diacylglycerol synthase 1)
- DGKE (diacylglycerol kinase epsilon)
- PRKCH (protein kinase C eta)
- PRKCQ (protein kinase C theta)
- DGKD (diacylglycerol kinase delta)
- PLPP1 (phospholipid phosphatase 1)
- PLEKHM3 (pleckstrin homology domain containing M3)
- DGKH (diacylglycerol kinase eta)
- VAV2 (vav guanine nucleotide exchange factor 2)
- CDS2 (CDP-diacylglycerol synthase 2)
- CDC42BPA (CDC42 binding protein kinase alpha)
- TRPC3 (transient receptor potential cation channel subfamily C member 3)
- STAC3 (SH3 and cysteine rich domain 3)
- PRKCE (protein kinase C epsilon)
- UNC13B (unc-13 homolog B)
- PLCH2 (phospholipase C eta 2)
- DAGLB (diacylglycerol lipase beta)
- DGKA (diacylglycerol kinase alpha)
- AWAT2 (acyl-CoA wax alcohol acyltransferase 2)
- ARHGAP45 (Rho GTPase activating protein 45)
- RAPGEF2 (Rap guanine nucleotide exchange factor 2)
- KSR2 (kinase suppressor of ras 2)
- KSR1 (kinase suppressor of ras 1)
- PLCH1 (phospholipase C eta 1)
- SLC27A1 (solute carrier family 27 member 1)
- PLCD1 (phospholipase C delta 1)
- ROCK2 (Rho associated coiled-coil containing protein kinase 2)
- PLCB3 (phospholipase C beta 3)
- SGMS1 (sphingomyelin synthase 1)
- MYO9B (myosin IXB)
- RASGRP2 (RAS guanyl releasing protein 2)
- AKAP13 (A-kinase anchoring protein 13)
- UNC13C (unc-13 homolog C)
- PNPLA2 (patatin like domain 2, triacylglycerol lipase)
- PRKCD (protein kinase C delta)
- DGAT2L6 (diacylglycerol O-acyltransferase 2 like 6)
- PLCG1 (phospholipase C gamma 1)
- PNLIPRP1 (pancreatic lipase related protein 1)
- LIPF (lipase F, gastric type)
- RASSF1 (Ras association domain family member 1)
- TRPC6 (transient receptor potential cation channel subfamily C member 6)
- MOGAT1 (monoacylglycerol O-acyltransferase 1)
- PLCE1 (phospholipase C epsilon 1)
- PRKCG (protein kinase C gamma)
- LPL (lipoprotein lipase)
- PCYT1A (phosphate cytidylyltransferase 1A, choline)
- GAL3ST1 (galactose-3-O-sulfotransferase 1)
- DAGLA (diacylglycerol lipase alpha)
- ARHGEF28 (Rho guanine nucleotide exchange factor 28)
- PRKD2 (protein kinase D2)
- ROCK1 (Rho associated coiled-coil containing protein kinase 1)
- LIPE (lipase E, hormone sensitive type)
- GMIP (GEM interacting protein)
- CIT (citron rho-interacting serine/threonine kinase)
- RASGRP4 (RAS guanyl releasing protein 4)
- PRKCI (protein kinase C iota)
- LIPC (lipase C, hepatic type)
- ARHGEF2 (Rho/Rac guanine nucleotide exchange factor 2)
- PRKCZ (protein kinase C zeta)
- PLCD4 (phospholipase C delta 4)
- CDIPT (CDP-diacylglycerol--inositol 3-phosphatidyltransferase)
- CDC42BPB (CDC42 binding protein kinase beta)
- PGS1 (phosphatidylglycerophosphate synthase 1)
- CEL (carboxyl ester lipase)
- BRAF (B-Raf proto-oncogene, serine/threonine kinase)
- ARAF (A-Raf proto-oncogene, serine/threonine kinase)
- PLCG2 (phospholipase C gamma 2)
- PRKD3 (protein kinase D3)
- TRPC7 (transient receptor potential cation channel subfamily C member 7)
- DGAT2 (diacylglycerol O-acyltransferase 2)
- PRKCB (protein kinase C beta)
- PLEKHM1 (pleckstrin homology and RUN domain containing M1)
- DGKQ (diacylglycerol kinase theta)
- DGKI (diacylglycerol kinase iota)

Link: http://www.hmdb.ca/metabolites/HMDB56016
